Organism: Escherichia coli K-12
Source: Gene Ontology annotations
Aspect: molecular function
Evidence codes: EXP inferred from experiment; IBA biological aspect of ancestor; IDA direct assay; IEA electronic annotation

Genes annotated directly (1):
- pyrH: enables, EXP PMID:17210578; IDA PMID:7711027; IEA; IBA

GO term: UMP kinase activity
Catalysis of the reaction: ATP + UMP = ADP + UDP.
Identifier: GO:0033862
Parent terms: is a nucleoside monophosphate kinase activity
